ZNF469 (zinc finger protein 469)
Homo sapiens, ChEA3 tissue library, pancreas

Content: genes co-expressed with the factor in samples of this tissue

Co-expressed genes (300):
COL6A2, MMP11, CERCAM, AP000349.1, AP000349.2, SCUBE2, CHPF, S100A1, SLC38A11, AEBP1, RP11-206P5.2, COL6A1, SCARF2, OBSCN, FDCSP, CSN3, NCOR2, MMP2, TGFB1I1, FZD1, CILP2, TNRC18, COL8A1, SPEG, ASPN,
COL10A1, PKD1P1, COL5A1, HTRA1, SBF1, THY1, ABCA2, RP11-1212A22.1, SPON2, PCOLCE, GLI2, OSBPL5, HTRA3, LTBP3, COL8A2, ARAP1, BCAR1, ITGA11, POLRMT, PITPNM1, RXRA, PLXNB2, PLEKHH3, ORM2, RP5-875O13.7,
CTSK, FNDC1, NBL1, C1QTNF5, GRM5, PHETA2, TICAM1, ADM2, SPATC1, ZSWIM4, ZBTB47, RHEX, TOR4A, PKD1P6, GALNT9, FBLN2, CNOT12, LRP1, SEC14L4, ARHGEF40, HS3ST1, SLC35C1, SPTBN5, CIC, RCN3,
GHDC, PMEPA1, SPTBN2, TMEM184B, WDR81, COMP, TNFSF14, FRMD8, EMILIN1, PIP5K1C, COL1A1, GPR153, TAFA5, RP11-958N24.1, IL17RA, ACTA2, RP11-544M22.3, FLYWCH1, PKD1, CLCN7, FIBIN, MRC2, HIC1, ATP13A1, MXRA8,
INTS1, PTPN23, COL12A1, THBS2, RAI1, H3-4, RFX1, OR5V1, ESPNP, PCNX3, LAMB2, RUSF1, TRIOBP, COL16A1, ZNF213, RP11-241F15.9, SIX5, NIBAN2, ZNF687, SUN2, LOXL1, FBXL8, SFRP4, NOTCH1, IGSF9B,
LZTR1, LONP1, NUMA1, PPP1R2P2, ZBTB7B, AGRP, OPLAH, RUSC2, ITGB4, ADAMTS13, PLPP2, C1QTNF3, CLIP2, C2CD2L, SKI, LRRC14, ITGB5, ZDHHC8, ANTXR1, PLCD3, COL1A2, ISLR, CYB5R3, CASKIN2, ITIH5,
TRIM11, MED15, GJB2, BTBD2, PRELP, SLC39A13, SBNO2, DGKQ, FAM20C, EVPL, SNX18P12, LMF2, MAP1S, TRMT2A, ZNF646, RP11-5A19.5, ABCD1, AP2A1, RIN1, ZDHHC1, PLEC, PLEKHS1, CLMP, LRFN4, PHLDB1,
PNPLA6, EDAR, PKN1, LAMA5, PPAN-P2RY11, RARRES2, SLC38A10, TOM1L2, PYCR2, CAPN15, WDR24, SFRP2, TMEM250, NRBP2, OLFML2B, SULF1, RAB43, CEBPB, ALG12, CDIPT, NGEF, ARHGEF17, PODNL1, ZNF865, LRP5,
LRRC15, ZC3H3, SCRIB, NKD2, CAPN10, AMH, GGTLC5P, AXIN1, PRR12, PHLDA3, C1QTNF6, IGSF8, SLC1A5, SLC27A1, DGCR2, SEMA4A, NAB2, DUOX1, MVP, FBRS, ZNF598, SLC26A1, REXO1, FBXL19, UNC5B,
TMEM63A, CARD10, MBD3, NR1H2, SLC4A3, DENND4B, DVL1, CACTIN, TBC1D10B, GLIS2, ATG2A, FBXO41, COL3A1, SLC49A3, SLC52A3, ABHD17A, NCKAP5L, ZNF282, PIEZO1, HSPG2, PLA2R1, TRABD, MEGF6, LTBR, EVI5L,
MMP14, KIAA0930, ADGRA2, FASTK, LRP10, FHIP2B, KRABD3, FBXW5, ZFYVE28, SH3GL1, ZYX, SREBF1, MNT, CTDSP1, ATN1, MAU2, OR12D1, MIGA2, MAN2B2, ZNF358, PIGQ, TSC2, BRAT1, NLRX1, KANK2,
LAMA4, TAGLN, STPG3, COMT, PPIL2, TEKTIP1, SLC12A4, INPPL1, ARHGEF2, RHPN1, ZFP41, EHBP1L1, BAHCC1, RP1-290F12.3, PROB1, SACK1H, FAAP100, SNAPC4, RP1-47A17.1, CPNE7, GGT1, OR10W1, C1R, HGS, INPP5E
